Organism: Caenorhabditis elegans
Source: Gene Ontology annotations
Aspect: biological process
Evidence codes: IEA electronic annotation; IGI genetic interaction; IMP mutant phenotype

Genes annotated directly (5):
- uri-1 (Unconventional prefoldin RPB5 interactor): involved in, IGI with glp-1 PMID:16436622; IMP PMID:16436622
- cdk-1 (Cyclin-dependent kinase 1): involved in, IMP PMID:10207147; IMP PMID:15716356; IEA
- cdk-2 (Cyclin-dependent kinase 2;cyclin-dependent kinase): involved in, IEA
- pzf-1 (Paired zinc finger protein 1): involved in, IGI with mpk-1 PMID:17096596
- gld-4 (Poly(A) RNA polymerase gld-4): involved in, IMP PMID:19339688

Further genes annotated to more specific terms (25):
- atx-2 (Ataxin-2 homolog;Sm domain-containing protein)
- atz-1 (Protein atz-1)
- cdc-25.1 (M-phase inducer phosphatase cdc-25.1)
- cdc-25.2 (M-phase inducer phosphatase;M-phase inducer phosphatase cdc-25.2)
- cdc-25.3 (M-phase inducer phosphatase cdc-25.3)
- cdc-25.4 (M-phase inducer phosphatase)
- cul-2 (Cullin-2)
- cye-1 (G1/S-specific cyclin-E)
- elc-1 (Elongin-C)
- etc-1 (E3 ubiquitin-protein ligase etc-1)
- fbf-1 (Fem-3 mRNA-binding factor 1)
- fem-3 (Sex-determination protein fem-3)
- gld-2 (Poly(A) RNA polymerase gld-2;polynucleotide adenylyltransferase)
- gld-3 (Defective in germ line development protein 3)
- him-17 (High Incidence of Males (increased X chromosome loss))
- mat-3
- mog-2 (putative U2 small nuclear ribonucleoprotein A')
- nmad-1 (DNA N6-methyl adenine demethylase)
- oma-1 (CCCH-type zinc finger protein oma-1)
- oma-2 (CCCH-type zinc finger protein oma-2)
- rbx-1 (RING-box protein 1)
- rmh-1 (RecQ-mediated genome instability protein 1 homolog)
- rmif-2 (RecQ-mediated genome instability protein 2 homolog)
- syp-2 (Biogenesis of lysosome-related organelles complex 1 subunit 1)
- zyg-11 (Early embryogenesis protein zyg-11)

GO term: positive regulation of meiotic cell cycle
Any process that activates or increases the frequency, rate or extent of progression through the meiotic cell cycle.
Identifier: GO:0051446
Synonyms: positive regulation of meiotic cell cycle progression; positive regulation of progression through meiotic cell cycle; up regulation of progression through meiotic cell cycle; up-regulation of progression through meiotic cell cycle; upregulation of progression through meiotic cell cycle
Parent terms: is a positive regulation of cell cycle; is a regulation of meiotic cell cycle; is a positive regulation of reproductive process
Regulates: positively regulates meiotic cell cycle
Child terms with annotated genes: positive regulation of meiotic nuclear division (9); cell cycle switching, mitotic to meiotic cell cycle (5); positive regulation of meiotic cell cycle phase transition (10); positive regulation of meiotic cell cycle process involved in oocyte maturation (3)
